Organism: Homo sapiens
Source: miEAA, SM2miR mature

microRNAs (1):
- hsa-miR-34a-5p

microRNA set: Nicotinamide + Etoposide
